GO term: structural constituent of presynaptic actin cytoskeleton
Species: Mus musculus
Database: Gene Ontology annotations
Description: The action of a molecule that contributes to the structural integrity of a presynaptic actin cytoskeleton.
Identifier: GO:0098699
Parent terms: is a structural constituent of cytoskeleton; is a structural constituent of presynapse
Aspect: molecular function
Evidence codes: IDA direct assay; IMP mutant phenotype

Genes annotated directly (1):
- Pls3 (plastin 3 (T-isoform)): enables, IDA (occurs in neuromuscular junction) PMID:23263861; IMP (occurs in neuromuscular junction) PMID:23263861
